Organism: Homo sapiens
Source: Enrichr library Rummagene signatures
Set type: gene sets mined from supplementary tables of open-access papers
Resource: https://rummagene.com/

Labelled down (1442):
CRIP1, KLHDC10, CST6, DDX6, DERL3, KLHL22, RPS11, CPNE4, LOXL4, CTHRC1, COL26A1, VEGFC, ARHGAP44, GIMAP6, RPL35A, TMEM250, ATP5F1E, TINAG, GJA4, RGN, FKBP11, STRADB, RPL38, CLCN5, SH3RF3,
CSDC2, ANKRD37, TRAFD1, RASGRP2, LMO2, RACGAP1, IL33, CDK1, AOC1, CCDC8, ARPC1B, CDKN2A, EIF3C, PPP1R14B, H4C6, SDHC, HOMER3, PSAP, MACROD1, BAZ1B, EHHADH, LSS, SNCAIP, RRM2, PMP22,
GGTLC2, LTB, SLC25A25, EPB41, FAH, ASPDH, LRRN2, CDKL1, SYNE1, ARHGAP30, WDR6, ELF2, ALDH6A1, ADAMTS8, FPR3, LGALS3, IGSF6, SCN1B, SGSM3, ADAMTS1, SPTSSA, JMY, THBD, HPGD, LSM7,
RBM14-RBM4, ATP5F1EP2, AKAP11, STAT6, WDR49, THBS3, LMNB2, HBA1, TRNP1, HUWE1, TUBA1C, C1QTNF6, RPL39, GCNT7, ETV5, CMTR1, AZGP1, KHK, CYP3A5, STK16, ZNF609, SLC17A3, PRKACA, HSPB6, FOLR3,
RBM17, RPS15A, GSTA5, ACSM5, AOX1, PSAT1, SGK1, SLC51B, FOXI1, PBXIP1, DAAM2, CSF3R, ANGPTL2, CPA4, HAAO, H1-0, TNFRSF10C, MS4A6A, BAIAP2L2, PEX16, UGT1A9, VSIG4, NPW, CTH, FN1,
APP, PAH, TMEM119, ATPSCKMT, RBP1, COL15A1, HK1, DUSP1, ZNF205, SLC16A9, SLC22A12, TM4SF5, PLPP1, H4C2, SPTSSB, SEMA5A, ACTA2, FBXL5, NR0B2, PAN3, ACSM2B, EXT1, PHOSPHO1, APOM, ACY1,
DENND1A, DYNC1H1, SULT1A1, ZNF672, PAG1, TAF1L, TYMS, TNFRSF12A, CAV1, IGFBP1, UPB1, DOK1, CACNB3, ENO2, ABR, FCGR2A, CTSV, MARVELD1, FBL, TAOK2, UBE2S, FMO4, QDPR, TMEM174, CHPF2,
CCL4L1, IL4I1, H4C3, RPL36A, JCHAIN, TAGLN, NACA, TRMT61A, SLC26A4, COMMD6, CEBPD, PHETA2, RUSF1, ADSS1, ZNF319, SOD2, TFF3, BLTP1, STMN3, POLR2L, CXCR1, JUN, CAPN3, CD3D, CMBL,
KRT19, SLC36A1, VPS13C, B2M, EPHX2, PLA2G12B, TNFRSF10B, C1QA, HHATL, CYTL1, UGT2B7, PDGFRB, ZBTB9, AFM, HTT, UGT1A1, ECHS1, DPP3, RAB17, ABAT, GLTPD2, AKR7A2, SAMD4B, IFI27L1, GLIPR2,
TMEM207, PPP2R5B, BTBD6, SLC13A3, FOLH1, DNAJB5, CD9, WDR53, FADD, ACY3, CPE, MSC, RRBP1, STON2, DEPDC7, ERFE, RETSAT, PIP5K1A, AGXT2, L3MBTL3, ELOB, TNS2, AGK, CNIH4, ROMO1,
UQCRHL, OR51E1, IGLL1, AFDN, ECM1, LGALS9C, GTF2H4, PVALB, MFSD2A, PIN1, ELN, CD164, SLC22A13, FABP1, SLC16A12, RNF152, SDC3, PRKDC, GDF15, TRAPPC3, KRABD5, COLEC12, PTPN23, TPSB2, EMP1,
NPHS2, ARL4D, ST3GAL4, TSPAN4, LRWD1, FAM110A, NAT1, SPON1, CERKL, CLCNKA, TMEM273, SEMA6A, CHD7, CD70, ADCY1, DHDH, COX7A1, GYPC, HEPACAM2, MACF1, CD68, SYNE2, PTCD1, DOHH, NNMT,
CD248, APOC3, TMEM82, PRRC2C, EMP3, DUSP14, DHRS7, PARD6B, CTXN3, RPS18, TPM1, PPCDC, C3AR1, QSER1, PCNX1, FHL2, MT2A, CCL2, SRPX2, RIIAD1, SEC61G, GSTA2, NDUFA3, PTGS1, SYTL2,
CYTH3, CA11, GPAT3, LUM, BIRC6, IRX3, SLC28A1, COL8A1, SULT1A3, ZC3H7B, AMN, TIAM1, COL5A2, FABP5, PRAP1, APLN, GFOD1, PFKFB3, USP5, CRLF1, TMEM97, CD6, HS1BP3, NAT8B, LAMP5,
CD44, HGD, NAPSA, SLC48A1, TSPAN17, THOC6, IGFLR1, CCL18, PRELP, AEN, TREH, S100A3, KPNA2, FMN2, FADS2, FOXQ1, MISP3, RCN3, DDAH1, LGALS9B, PDZD7, KCTD15, LRP2, PYCARD, GGT1,
RPL31, TREM2, SEMA3G, DACT3, ARRB2, MFGE8, KIRREL2, PLCG1, FJX1, COL1A1, SULT1A4, SULT1C2, UGT1A7, PEPD, PHLDA3, UMOD, PIP4K2B, RASSF2, CXCR2, TMEM184B, ISLR, ELMO3, SCG5, H4C5, CBR3,
FTCD, PLAC9, BATF3, BHMT2, ALB, DDC, FILIP1L, MASP1, RPL36, ASPN, BOLA2B, IGF1R, CDC42BPA, PROK2, TTC22, RPS27A, CRY2, MZB1, CBX7, STEAP3, D2HGDH, CXCL14, CLDN4, ANK3, CHST2,
SPON2, RALGAPA1, BABAM1, CDH16, CCND1, SLC39A7, U2AF1, ADPRH, DPYS, USP2, RASSF1, TCF15, GPX3, EFCC1, TRIM56, TNFRSF4, S100A4, FAT1, KCTD17, BDP1, RASAL3, RIDA, ST6GALNAC6, UGT2A3, CALB1,
KDELR3, INSR, SDS, ZCCHC14, CHTF8, AGXT, KRT17, DHCR24, TMEM59L, SMARCD2, BSND, ELK1, MDK, SPATA18, SLC23A3, HS3ST1, CCL19, PLG, RNF186, FCAMR, ZNF775, USP34, CEBPA, PDLIM4, THRA,
SLCO4C1, KLK1, ERICH4, SMOC2, RGS4, FBXW2, FAM180A, SLC22A3, FGF7, MYH11, PMVK, DERPC, RPS27, CCL4, GLYAT, DNAJB1, TSKU, KCNE5, MCM5, TMSB4X, WNK1, HIC1, CYTH1, CD27, NUDT1,
CCL11, SCUBE1, IER5, H4C9, EHD3, DTX3, DAO, PID1, SNN, PALM, SLIT3, FCER1G, SPHK1, PXDN, ZDBF2, PLD4, ADH1C, PCK1, CLDN1, A1BG, SLC34A3, ST3GAL2, UPP2, LEMD2, GGT2P,
VAV2, CD151, CLRN3, RPS28, SBNO1, SERPINA6, UBE2C, TMEM61, SYT11, MED13L, LGALS1, FBLIM1, EIF3CL, INAFM2, CTF1, CDH11, PDZK1, EDN1, RPS15, EPHB2, SNX32, ZDHHC6, FNDC4, IYD, TULP4,
MEDAG, KANSL2, GGT3P, ACTN1, DKK3, EID2, RAB12, NUSAP1, H4C11, SLC6A6, ASH1L, SLC39A5, IL17RB, DDX17, CD52, NUP153, KNG1, SPSB2, SIRPA, SLC13A1, SERPINE2, SZRD1, NUMBL, OLFML2B, FBLN2,
NFKBIZ, BCAM, ARHGEF7, DOC2B, FKRP, SNCG, PRSS23, THBS2, SASH3, TIMP1, ACMSD, LAMC2, SLC36A2, AK4, TACSTD2, TNC, RAB32, PPP1R16B, AK1, HSPA12B, TYROBP, OXTR, CSRNP2, ARL4C, SLC26A11,
KXD1, ZNF598, RASA3, STARD3, TMEM52B, MS4A7, ANO1, H4C12, C3, LY6H, TNFRSF10A, SLC5A10, VWA5A, ZMAT2, PEA15, GDA, GSTA1, SLC12A4, TGFB2, RBP4, BSPRY, TSSC4, HSPB7, UGT2B15, DUSP2,
BRF2, LAIR1, NKAIN4, GALNT10, TRIM34, CLEC10A, MMP2, CSF1R, OLFML3, NUP188, SIPA1, DMGDH, CD2, FOS, FAM13C, CTSK, NES, H4C4, WNT5B, SLC22A6, MAMDC2, APLNR, CYP4A22, VMO1, COL14A1,
PTTG3P, ATP6V0D2, GIPC2, ACAP1, NME2P1, VPS35L, EWSR1, MANBAL, PTRH2, FAM241B, PTMS, STPG1, RALGDS, ACTR1B, CUBN, USH1C, SOX17, LGALS9, A2M, SLC22A4, LCK, YKT6, PNMT, ASF1B, ANKS4B,
PDK4, C2CD4B, SLC13A2, RPL39L, GTPBP3, TMED6, FAM168A, CISH, CCL8, ZNF217, FOLR2, SLC47A1, COLGALT1, ITGA11, RCC2, SERPINH1, FUS, CRISPLD2, FLNA, KCNE4, SLCO4A1, SLC25A48, TET2, IL33R, RPL28,
POLD1, SFRP4, TCF7, ANXA9, COL6A2, RBP7, ORMDL3, FOLH1B, RAPGEF2, HDAC11, NOL4L, CYP2S1, FOXO4, NELFE, GABARAPL3, ECRG4, S100A2, TAF1, CXCL6, FCF1, CCL23, APOH, TCEAL3, LDLRAP1, PHLDA2,
IFI27, TKT, RARRES1, CD99L2, PROB1, UGT2B28, REN, TMEM258, IRAK2, LPAR1, PHYKPL, RPL37A, MRPL52, H4C8, CDH10, PLN, SYDE2, MTHFSD, PLPP3, GPR34, HDGF, TIMM8B, TWF2, CCR2, INHBA,
PACSIN3, RPIA, BASP1, PRSS8, CX3CL1, CYTH4, SFXN3, CCDC28B, HBB, UBAP1, PNMA8A, TMBIM1, NUAK1, STIP1, DOCK5, MARCKS, DAPK3, GLDC, LRRC19, VASH1, DYRK1A, DMRT2, SLC5A12, HEY2, GGTLC3,
ZNF48, GGT5, E2F1, TMPRSS4, BSDC1, HNRNPAB, NOPCHAP1, HRG, TRIM6, METRN, IPO7, CHFR, CHST15, LYZ, TOR4A, PMM2, ARHGEF10, EMILIN1, CITED2, UGT3A2, MMP23B, SH3BP5L, ACADL, FRAT1, LAMC3,
CBY1, PCK2, ADH1A, APOE, BCL6B, PET100, BPHL, H4C13, IGFBP2, SLC35B2, SERPINA5, AAGAB, ZBTB22, EMC7, SNRNP70, CDC42BPB, CFD, FCGR2B, UGT1A10, COL16A1, FAM151A, ERBB4, BIRC5, IFT43, MAB21L4,
RPLP2, RASD1, ELOVL1, S100A6, CENPM, SUSD2, FGF18, LTB4R2, MSR1, TIPE2, CCL3, IFI27L2, RALA, KLHL25, LYPD5, CCDC3, DMXL1, FBLN5, SEC14L2, CCNB2, DCXR, RNASE6, PTTG1, UNC5D, ALDOB,
AHI1, PPP1R3C, CHMP7, HPD, GRIPAP1, CLDN11, SLC27A2, PGAP3, PKLR, SMIM32, GAR1, SUPT4H1, NUCB1, WFDC2, ZBTB44, VEGFD, ECHDC3, KIF21A, CELF1, WNT10A, PLAU, RALYL, RAB1A, PCOLCE, TRAF2,
S100A9, TAMALIN, ADAMTS16, AEBP1, LLPH, SLITRK4, CRABP2, PEX14, CAVIN1, ZNF513, SLC25A34, AGMAT, GSTA3, DDAH2, HAO2, CLDN8, JUNB, HNF4A, AK4P3, HEYL, KMT2A, FDXR, RPL26, SLC47A2, TMEM130,
LY96, MFAP2, DCPS, HS6ST1, YPEL2, PLPPR3, OR2I1, CTSL, MS4A4E, NAP1L4, HBE1, JAG2, SGK2, CCDC9B, MIOX, PHGDH, ACAD11, GABARAPL1, LYPD1, ATM, H2AC18, UGT1A4, ATG7, C7, RPL36AL,
EML2, NAT2, TGFB1, CA12, LRATD1, MEIS3P1, LDHD, PRKRIP1, UBA1, RPS5, VNN1, CASP3, KLHL17, CHD6, RWDD1, CSPG4, EGF, EGR1, LAMA5, NBEAL1, H4C1, RPS9, GRAMD4, SSUH2, INKA1,
SLC35E4, ALPL, RAMP3, CYB561A3, UBE2T, PTP4A1, NEFL, TUBB3, SESN3, CAPG, APCDD1, ADAMTS2, QTRT1, MISP, TECPR1, RHBDL1, MYCBP2, METTL27, SORD, MMP11, APBB1, CENPW, ENPP6, DAPL1, MFAP4,
PRODH2, PYGO2, WDR83OS, RPP21, UQCRH, LOXL2, GPR153, RNF212B, IRAK1, PRXL2B, H4C14, MIGA2, SLC25A19, PAM16, CD36, G6PC1, CELF2, ACSM2A, PGAM4, GNB1, FAM53C, CHDH, NAT14, PLPPR1, FCGR2C,
AREG, TELO2, TMSB10, UGT3A1, CCL15, LYVE1, NIPBL, NBL1, SLC2A5, MAOA, NME2, SNIP1, NFKBIL1, TMEM167B, SLC7A8, NOL6, UGT2B10, FBXW11, HDHD3, OST4, RIC8A, MRC2, SLAMF7, CALML3, FXYD5,
CLCNKB, MAX, PGAM1, HAPLN3, MTHFD1L, RAB7B, HPN, LYNX1, TDO2, TNFRSF10D, TPSAB1, UBR4, KCTD11, KCNJ8, CA2, ITM2C, KCNN4, DKK1, RBM14, CD163, PBLD, PREX2, FABP4, PES1, PHF13,
MCAM, PITPNM1, BAX, SUGCT, PTTG2, NR3C2, CYP27B1, SPX, PRKCSH, LAIR2, PIP5K1B, LY86, FABP5P3, NID2, GGTA1, AQP3, NHLRC1, ARID5A, MXD3, HBA2, THSD1, ATP6V1G3, KAZALD1, SEPHS1, ZBED6,
ANKRD33B, LMBR1L, LYNX1-SLURP2, ACSM3, PTGS2, ALDH8A1, ARPC4, RPL26L1, KLF9, COL3A1, CNN3, SLC38A7, MOXD1, RPL11, PLPP2, CDKN2B, SLC6A13, ARHGAP15, S100A13, SLC4A4, SIRAL1, CD79A, C2CD2L, CYP4A11, CD86,
VTN, C1QTNF1, CDH24, ANK2, SLC39A1, MAFF, STRA6, KRTCAP2, CNN1, P4HA3, PRMT1, FN3K, HOXD9, SCD, SLC22A7, KHNYN, CCL3L3, CAVIN3, NDUFC1, IMPA2, RNF25, IL10RA, CEBPB, SCARA3, NMU,
SOX4, TAGLN2, PIPOX, RANGAP1, SUGP1, SECISBP2L, VCAN, ERRFI1, INPPL1, AKR7L, MSRA, DPEP1, CCL21, UBE2Z, PCOLCE2, SLC34A1, REEP2, TIE1, AKR7A3, LTBP1, GATM, UCHL1, PRKAG1, KMT2E, ADAM15,
NAT8, TTC12, EIF4H, SLC7A7, FBLN1, CRABP1, ZC3H12A, PTGES, VWA8, GTPBP1, BOLA2, MT1X, SLC19A2, LEF1, PLEKHO2, CD3E, NT5C2, IGFBP3, NDRG2, TMEM158, AMMECR1L, CRYAA, ZNF593, STX8, WDTC1,
PM20D1, TTC36, GXYLT2, FOXS1, CSF2RB, ADRB2, CNTD1, SELL, SLCO2B1, MICOS10-NBL1, PYCR1, TNFRSF21, RASSF9, MGST1, UBL5, FPR2, MS4A4A, ANGPTL3, SLC22A8, ATP6AP1, TCEAL5, RERGL, ADH1B, RHCG, ACP2,
CLTA, SERPINE1, FAP, RPS24, PROC, GGACT, PDE1B, RPL37AP8, IRF8, NME1-NME2, NTM, FMOD, SERPINF1, HYPK, FMO3, DPP6, AFF4, FOSL1, ADORA1, MEIS3, MEST, CYGB, SH3GL2, BAK1, MLLT11,
CD5L, TIPE3, SERF2, MMP7, RPL37, GLYR1, ARPC3, APBA1, LRRC59, RPL23, RAP1GAP, UGT2B11, PTGIR, MICOS10, KCNMB1, USP20, TEAD4, TLE5, COPZ1, UGT1A3, UGT1A8, ITGB3, FSTL3, BHLHE41, ATP6V0A4,
SHFL, SUCLG1, ABHD3, ACSF2, CCL3L1, OGDHL, PPP1R14C, MRPL33, SLIRP, NXPH2, PLVAP, ITIH2, SUN2, MEIS3P2, TEAD3, LAMP1, GGT6, ADRA2A, STK11IP, NANS, AMDHD1, NDRG1, GRTP1, CCN1, DEXI,
KANSL1L, EGFL8, TMEM221, AGT, SLC6A19, PAQR5, ETS1, CCND2, CSF1, CXCL5, CARHSP1, C1QB, KCNJ15, SIX1, STOML1, CLDN16, SDF2L1, QSOX1, SUCLG2, LASP1, PI16, MALL, WDR72, LRRN4, COL1A2,
SSBP1, COX7A2L, RBM4, HMGCS2, ZNF428, ATP5MF, CYP17A1, SLC30A2, AQP9, CHGA, ABLIM3, TPRKB, MS4A6E, DCAF11, CCDC85B, MOGS, PPM1F, EMX1, AAMP, HIPK1, PPP1R14A, PHPT1, SLC9A3, PEX5, DND1,
RNF146, SLC38A12, SMIM24, PFAS, BOLA3, HCST, NXNL2, SLC3A1, VEPH1, SLC29A1, REEP6, FAM171A2, ALDH1L1, UQCC5, LNPEP, SLC12A3, CRYM, DPM3, TNF, AOC3, NPEPL1, ATP5ME, COMP, ACADSB, LAT2,
SFRP2, KCNK3, PIP4P1, CDHR5, UGT2B17, CHD8, CPVL, ASPA, PCDH1, ABCC3, TCP11L2, IER3, FMO1, RGCC, NT5E, KL, OAZ2, SHMT1, NSRP1, SV2A, TEF, FUBP3, H2AC19, APOC1, SNRPD2,
PLK2, HBD, GZMK, SLC2A2, SULT1A2, XYLB, EMCN, DIO1, NADK, XPNPEP2, PTPRCAP, HSD11B2, RPS21, RELB, UGT2B4, TM6SF1, RGS5, MILR1, PTGER3, GGTLC1, GALM, DNAJC14, UGT1A5, IGLL5, PALD1,
ABCC6, GANAB, CCL13, KMT2C, ZFP36, UQCC2, CLTRN, CPNE6, BICDL1, RPL27, ITGB6, WDR82, DEFB1, PDZK1P1, TGFB3, PANK1, SHISA4, FBP1, MAP3K7CL, ANKS1B, DYNLRB1, EBI3, H4C15, OGDH, CDH12,
EXOC4, SNPH, PTN, C1QC, CNOT12, TMEM213, ETV4, FBXO44, H4C16, ASB1, NDUFA1, UBD, CCL4L2, CDKN3, IGFBP6, EGFLAM, CKLF

Gene list: PMC9900993-12967 2023 3934 MOESM5 ESM.xlsx-DE mRNAs-Supplementary Table S4 3 The Differentially Expressed mRNAs In DN Patients
Study: PMC9900993
